Therapeutic Target Database, literature-reported target

Drugs by highest clinical status
Investigative: RvD1-ME (agonist); [3H]resolvin D1 (agonist); LXA4 (agonist)

Function: Orphan receptor.
Synonyms: Probable G-protein coupled receptor 32
Gene: GPR32
Target: G-protein coupled receptor 32 (GPR32)
